IGSF22 (Homo sapiens): relations recorded in MSigDB transcription factor motif sets

IGSF22 has its expression controlled by AR; ARNT; CDX2; JUN; MAX; MYC; MYOG; NF1; NFE2L1; PAX8.